Phenotype: decreased circulating serine level
Species: Mus musculus
Database: Mouse Genome Informatics, Mammalian Phenotype annotations of single-gene genotypes
Description: reduction in the amount per unit of blood of serine, 2-amino-3-hydroxypropanoic acid, a non-essential alpha-amino acid that is alanine substituted at position 3 by a hydroxy group
Identifier: MP:0030695
Synonyms: hyposerinaemia; hyposerinemia; reduced circulating serine level
Parent terms: is a decreased circulating amino acid level; is a decreased serine level; is a abnormal circulating serine level

Genes whose perturbation gives this phenotype (2):
- Slc38a4 (solute carrier family 38, member 4): Slc38a4<em#Smtb>/Slc38a4<+> PMID:31570606
- Slc43a2 (solute carrier family 43, member 2): Slc43a2<Gt(258C1)Cmhd>/Slc43a2<Gt(258C1)Cmhd> PMID:25480797
